# H3K79me2 H9

Organism: Homo sapiens
Source: Enrichr library Epigenomics Roadmap HM ChIP-seq
Set type: genes marked by a histone modification in a cell type, from ChIP-seq
Resource: http://www.roadmapepigenomics.org/

Genes (950):
ABCE1, ABT1, ACAA1, ACAD10, ACSS2, ACTB, ACTR6, ADAMTS12, ADAMTS13, ADAMTS4, ADRM1, AFG2A, AFG2B, AFMID, AGK, AHSA1, AJUBA, ALAS1, ALG12, ALG2, ALG6, ALG8, ALKBH1, ALKBH6, AMIGO2,
ANAPC1, ANAPC10, ANKRD12, ANKRD42, ANXA6, AP4M1, APAF1, APBB3, APEH, APEX2, ARAP3, ARFIP2, ARHGAP8, ARSK, ASCC1, ASNSD1, ATF4, ATF6B, ATG16L1, ATG2B, ATG4D, ATP6V0B, ATP6V1D, ATP8B2, AUP1,
AURKA, B4GALT2, B9D1, BAG1, BAG4, BAG5, BANF1, BAP1, BBS10, BCL2L12, BIN3, BLOC1S2, BLOC1S3, BMS1, BRAP, BRAT1, BRCC3, BRD8, BRD9, BRIX1, BRMS1, BRPF1, BST2, BTD, BTF3,
BUB1, BUB1B, BYSL, BZW1, CABLES2, CACNB1, CACNG7, CALU, CAMKK1, CAPN10, CASKIN2, CASP2, CBR4, CBX3, CBX5, CCDC124, CCDC137, CCDC47, CCDC66, CCDC82, CCDC87, CCNH, CCS, CCT3, CCT5,
CCT6A, CCT6B, CCT8, CD24, CDC26, CDC42SE1, CDC6, CDCA5, CDK2, CDR2L, CEBPZ, CENPE, CENPI, CENPN, CEP63, CEP95, CGGBP1, CHCHD1, CHCHD2, CHCHD2P9, CHD6, CHI3L1, CHML, CHMP1B, CHMP5,
CHTF8, CIZ1, CLDN4, CLN6, CLNS1A, CNIH3, CNOT10, COA5, COG8, COMMD4, COPA, COX5B, COX7C, CPOX, CPSF3, CPSF4, CPXM1, CREB3L4, CRELD2, CSPP1, CSTF1, CTC1, CTR9, CTSA, CTU2,
CUTA, CWC15, CXCL5, CXCL6, CYB561D2, CYC1, DACT1, DAP3, DBF4, DBI, DCAF10, DCAF13, DCLRE1A, DCPS, DCTD, DCTN5, DDA1, DDX28, DDX39B, DDX41, DDX42, DDX5, DDX54, DERPC, DGCR6,
DGCR6L, DHFR, DHFR2, DHRS1, DHRS13, DHX30, DHX38, DHX8, DIAPH1, DLG4, DLG5, DNAAF2, DNAJC27, DNTTIP2, DOCK1, DOLK, DOLPP1, DPH3, DPH3P1, DQX1, DROSHA, DSCC1, DSE, DSG2, DSN1,
DTL, DTX3, DTYMK, DUSP12, DVL2, DYNC1I2, DYNC1LI2, EAF1, EAPP, EDF1, EEF1B2, EFCAB6, EI24, EID1, EIF1AD, EIF2A, EIF2B1, EIF2S1, EIF2S2, EIF3F, EIF3I, EIF3K, EIF4E2, EIF4EBP2, EIF5,
ELOF1, ELP2, EME2, ENSA, ENY2, ERCC8, ERH, ERLIN1, ESF1, ESYT1, EXOC1, EXOC8, EXOSC3, EXOSC5, EXOSC7, FADS2, FAHD2A, FAHD2B, FAM47E, FAM47E-STBD1, FARSA, FAU, FBXL6, FBXO15, FEN1,
FGFBP3, FIS1, FKBP10, FLII, FLYWCH1, FOXM1, FOXRED1, FRG1, FTL, FUCA2, GABARAPL2, GABPB1, GADD45B, GALNS, GANAB, GAS5, GATC, GCC2, GEMIN2, GEMIN7, GEN1, GFM1, GGA3, GGCT, GIGYF1,
GIN1, GINS4, GLA, GLB1L, GNAS, GNG3, GNL3, GOLGA2, GOLPH3L, GON4L, GPN3, GPR183, GPR3, GPS1, GRB7, GRPEL1, GRPEL2, GSTCD, GSTP1, GTF2H1, GTF2H3, GUCA1A, GUCA1ANB-GUCA1A, GYS1, GZF1,
HACL1, HAUS8, HEATR6, HEBP1, HELLS, HELQ, HERPUD2, HEXB, HEY2, HIGD2A, HIGD2B, HMGA2, HMMR, HNRNPA0, HNRNPA1, HNRNPA1L2, HNRNPA1L3, HNRNPA2B1, HNRNPH2, HPS5, HSD11B2, HSP90B1, HSP90B2P, HSPA8, HSPD1,
HSPE1, HTRA2, ID1, ID3, IDH3B, IFT20, IFT27, IKBIP, ILKAP, IMP4, INTS12, INTS2, INTS7, IPO4, IRAK4, IRF3, IRGQ, ISCU, ITFG1, ITGB1BP1, JKAMP, JRKL, JUN, KANK1, KAT8,
KBTBD4, KCND2, KCTD7, KDM4D, KDM4E, KDM4F, KIAA0586, KIAA1328, KIF20A, KIF20B, KIN, KLC2, KLF10, KLHDC3, KPTN, KRI1, KRT18, KRTCAP2, LAMTOR1, LAMTOR2, LAMTOR3, LCMT2, LDB2, LEFTY1, LETMD1,
LIN7C, LNP1, LRFN3, LRRC42, LRRC45, LRSAM1, LSM1, LSM3, LYSMD1, LZTR1, M6PR, MAF1, MAGOH, MAGOHB, MALAT1, MAN2B1, MAP3K11, MAP3K12, MAP3K13, MAPDA, MAPK7, MARCKSL1, MARVELD3, MAT2A, MBLAC1,
MBTD1, MCAM, MCEE, MCM3AP, MCM7, MCM8, MDH1, MDH2, MEAF6, MED17, MED19, MED20, MED29, METTL1, METTL4, METTL6, MGAT2, MIAT, MIR101-1, MIR103A1, MIR1306, MIR130A, MIR148A, MIR17, MIR181A2,
MIR18A, MIR193A, MIR19A, MIR19B1, MIR205HG, MIR20A, MIR301A, MIR302B, MIR302C, MIR3618, MIR374B, MIR374C, MIR421, MLLT11, MLX, MOAP1, MORF4L2, MPHOSPH10, MPV17L2, MRFAP1, MRFAP1L1, MRPL13, MRPL16, MRPL18, MRPL43,
MRPL47, MRPL49, MRPL52, MRPL55, MRPS18C, MRPS30, MRPS34, MRPS7, MSH3, MT1X, MT2A, MTA2, MTBP, MTCP1, MTHFD1L, MTMR14, MTMR9, MUTYH, MYD88, MYO9B, MZT2A, MZT2B, NAA60, NCAPD2, NCAPG,
NCBP1, NCSTN, NDC80, NDUFA1, NDUFA7, NDUFAF2, NDUFB11, NDUFB5, NDUFS1, NDUFS2, NDUFS3, NDUFS8, NDUFV1, NDUFV3, NEURL1B, NEURL2, NEURL4, NFS1, NGDN, NHLRC2, NIF3L1, NKIRAS1, NOL11, NOL7, NOP16,
NSL1, NSMCE4A, NSUN5, NSUN5P2, NT5DC2, NUB1, NUDCD1, NUDCD2, NUDT6, NUF2, NUFIP1, NUP155, NUP188, NUTF2, OC90, OCIAD2, ODF1, OGG1, OR10P1, ORC6, ORMDL1, ORMDL2, OSBPL9, OSTM1, OTUD6B,
OXNAD1, P4HB, P4HTM, PAF1, PAFAH1B3, PAK1IP1, PATL1, PBRM1, PCDHB2, PCDHGC5, PCSK7, PCYOX1L, PER1, PER3, PEX10, PFDN5, PGAM1, PGAM4, PGD, PHAX, PHF7, PHKB, PHLDA1, PHLDA3, PHTF2,
PIGC, PIGK, PIGM, PIH1D2, PIN1, PITPNB, PLA2G3, PLK4, PLRG1, PLXNB1, PMAIP1, PMM2, PMS1, PNPLA8, PNRC2, PODNL1, POGZ, POLE3, POLH, POLR1A, POLR1C, POLR1E, POLR2L, POMP, POP1,
POP4, POP7, PPIE, PPP1R14B, PPP2R3C, PQBP1, PRDM4, PRELID1, PRKACB, PRKRIP1, PRMT6, PRPF4, PRR19, PSENEN, PSMA4, PSMB1, PSMB4, PSMC3IP, PSMC4, PSMD13, PSMD3, PSMD5, PSME2, PSPC1, PSPH,
PTCD1, PTCD3, PTGIS, PTMS, PTOV1, PUS7L, RAB14, RAB24, RAB2B, RAB34, RAD1, RAD18, RAD51AP1, RAD54L2, RAD9A, RANBP1, RASL10B, RASSF4, RASSF7, RBM10, RCOR2, RFC5, RFNG, RFT1, RFXANK,
RGS16, RGS5, RHBDD2, RIC8A, RINT1, RNF113A, RNF166, RNF214, RNF31, RNF32, ROMO1, RPAP3, RPL12, RPL13, RPL13A, RPL14, RPL15, RPL18, RPL21, RPL22L1, RPL23A, RPL24, RPL26, RPL26L1, RPL27,
RPL27A, RPL28, RPL29, RPL30, RPL31, RPL4, RPL7, RPL8, RPLP2, RPN2, RPRD1B, RPRD2, RPS12, RPS13, RPS2, RPS20, RPS26, RPS26P11, RPS27A, RPS27L, RPS28, RPS6, RPS6KB2, RPSA, RPSA2,
RPUSD2, RRAGA, RRN3, RRN3P2, RRP12, RRP15, RRP7A, RRP7BP, RSPRY1, RTTN, RUVBL2, RWDD4, SARNP, SART3, SCAF1, SCARB2, SCGB3A2, SCNM1, SCYL1, SDCBP2, SDHAF1, SDHD, SEC13, SEC24C, SEC61B,
SECISBP2, SEMA4F, SENP8, SERP1, SERPING1, SETD6, SF3B2, SFI1, SFT2D3, SGSH, SHARPIN, SHQ1, SIKE1, SLC13A3, SLC22A17, SLC25A40, SLC25A44, SLC26A11, SLC30A6, SLC31A1, SLC38A2, SLC38A6, SLC38A9, SLC39A6, SLC39A9,
SLC3A2, SLC4A1AP, SLC4A8, SLC9A8, SLIRP, SMARCC2, SMARCD1, SMARCE1, SMC6, SMG9, SMPDL3B, SMTN, SMYD5, SNAPIN, SNF8, SNHG5, SNHG6, SNHG7, SNHG8, SNHG9, SNORD32A, SNORD61, SNRNP27, SNX17, SNX29,
SNX29P2, SNX32, SOCS1, SOCS3, SON, SPAG7, SPC25, SPG7, SPINT1, SQSTM1, SRFBP1, SRM, SRP72, SRRM1, SRXN1, SSB, ST3GAL4, STAT1, STAT6, STC1, STK16, STK25, STK33, STK4, STMN1,
STOML1, STX5, STX6, STYXL1, SUGT1, SUN5, SUPT4H1, SUPT7L, SWI5, SYF2, SYT2, SYVN1, TADA3, TAF12, TAF3, TATDN3, TAX1BP3, TBC1D22A, TBCC, TCF12, TCP1, TDG, TEFM, TEX10, TFIP11,
TFPT, THUMPD3, TIMCC, TIMM21, TIMM44, TIMM8B, TIMM9, TK1, TMCO1, TMEM125, TMEM126B, TMEM132D, TMEM186, TMEM200B, TMEM200C, TMEM208, TMEM214, TMEM234, TMEM60, TMPO, TMSB4X, TMX2, TNFRSF8, TNFSF9, TNIK,
TNR, TOE1, TOX4, TP53, TPGS2, TPM1, TRAF7, TRAPPC11, TRAPPC2L, TRAPPC6A, TRIAP1, TRIM11, TRIM23, TRIM37, TRIM46, TRIP13, TRIT1, TRMT2A, TRMT5, TRMT6, TROAP, TRPC4AP, TRRAP, TSPAN4, TSPYL1,
TSPYL6, TSSC4, TSTD2, TTI1, TTK, TTYH1, TUBA1B, TUBB2B, TUBB6, TUFM, TXNIP, TXNL4B, U2AF1L4, UBAP2L, UBE2M, UBL7, UBQLN4, UBR7, UBXN1, UGDH, UNC119, UNC119B, UNC50, UQCR10, UQCRC1,
UQCRQ, UROS, USO1, USP5, USPL1, UTP3, UTP6, VCF1, VCPIP1, VGF, VMA22, VPS11, VPS18, VPS35, VPS41, VWA1, WDPCP, WDR24, WDR26, WDR4, WDR77, WDR83, WRAP53, XAB2, XBP1,
XPC, XPO5, XPO6, XRCC1, XRCC6, XXYLT1, YBEY, YIF1A, YIPF2, YIPF3, YIPF4, YY1AP1, ZBTB37, ZC3H10, ZDHHC22, ZDHHC3, ZFAND1, ZFPL1, ZKSCAN3, ZKSCAN4, ZMAT5, ZNF146, ZNF169, ZNF213, ZNF236,
ZNF267, ZNF274, ZNF35, ZNF385A, ZNF398, ZNF420, ZNF426, ZNF496, ZNF513, ZNF579, ZNF582, ZNF597, ZNF607, ZNF622, ZNF623, ZNF646, ZNF668, ZNF696, ZNF706, ZNF770, ZNF830, ZNF836, ZNF841, ZSCAN29, ZWILCH
